Organism: Bos taurus
Source: Gene Ontology annotations
Aspect: biological process
Evidence codes: IEA electronic annotation

Genes annotated directly (3):
- ACTB (actin beta): involved in, IEA
- ACTG1 (actin gamma 1): involved in, IEA
- IFT54 (intraflagellar transport 54): involved in, IEA

Further genes annotated to more specific terms (15):
- ZDHHC7 (zinc finger DHHC-type palmitoyltransferase 7)
- WDR1 (WD repeat domain 1)
- RHOA (ras homolog family member A)
- NHERF1 (NHERF family PDZ scaffold protein 1)
- FAT4 (FAT atypical cadherin 4)
- VANGL2 (VANGL planar cell polarity protein 2)
- SCRIB (scribble planar cell polarity protein)
- MYO9A (myosin IXA)
- SYNE4 (spectrin repeat containing nuclear envelope family member 4)
- PAFAH1B1 (platelet activating factor acetylhydrolase 1b regulatory subunit 1)
- CELSR1 (cadherin EGF LAG seven-pass G-type receptor 1)
- INTU (inturned planar cell polarity protein)
- SH3BP1 (SH3 domain binding protein 1)
- MSN (moesin)
- CDC42 (cell division cycle 42)

GO term: morphogenesis of a polarized epithelium
The morphogenetic process in which the anatomical structures of a polarized epithelium are generated and organized. A polarized epithelium is an epithelium where the epithelial sheet is oriented with respect to the planar axis.
Identifier: GO:0001738
Synonyms: epithelial polarization
Parent terms: is a morphogenesis of an epithelium
Child terms with annotated genes: establishment of planar polarity (6); polarized epithelial cell differentiation (9)
